KIAA1522
Homo sapiens, miEAA, miRTarBase mature

microRNAs (15):
- hsa-miR-1-3p
- hsa-miR-1253
- hsa-miR-1277-5p
- hsa-miR-186-5p
- hsa-miR-190a-3p
- hsa-miR-218-5p
- hsa-miR-3123
- hsa-miR-3133
- hsa-miR-335-5p
- hsa-miR-3682-5p
- hsa-miR-3924
- hsa-miR-3925-5p
- hsa-miR-5011-5p
- hsa-miR-6869-5p
- hsa-miR-8087
